nemaline myopathy 6
Xenopus tropicalis, Alliance of Genome Resources disease annotations

A nemaline myopathy characterized by autosomal dominant inheritance of childhood onset of slowly progressive proximal muscle weakness, exercise intolerance, and slow movements with stiff muscles that has material basis in heterozygous mutation in the KBTBD13 gene on chromosome 15q22.

Identifier: DOID:0110935
Synonyms: NEM6; nemaline myopathy 6, autosomal dominant
Parent terms: is a autosomal dominant disease; is a nemaline myopathy
Evidence codes: IEA electronic annotation

Associated genes (1):
- kbtbd13 (kelch repeat and BTB (POZ) domain containing 13): implicated via orthology, IEA based on KBTBD13 (Hsa), Kbtbd13 (Mmu)
